Compound: ODT-8
Species: Homo sapiens
Database: Probes & Drugs

Targets (5):
- SSTR5 (somatostatin receptor 5): biochemical pActivity 7.34; cellular pActivity 7.96
- SSTR4 (somatostatin receptor 4): biochemical pActivity 8.74; cellular pActivity 8.74
- SSTR1 (somatostatin receptor 1): biochemical pActivity 7.57; cellular pActivity 7.57
- SSTR2 (somatostatin receptor 2): biochemical pActivity 7.39; cellular pActivity 7.39
- SSTR3 (somatostatin receptor 3): biochemical pActivity 7.89; cellular pActivity 8.18
